Organism: Homo sapiens
Source: Human Reference Atlas ASCT+B tables
Organ: peripheral nervous system
References: Sato (2014) http://dx.doi.org/10.1007/s10571-014-0062-9; http://dx.doi.org/10.1007/s10571-014-0062-9

Protein markers (1):
- PVALB (parvalbumin)

Cell type: nodose ganglion PVALB neuron, peripheral nervous system
Located in: inferior vagus X ganglion (nodose ganglion)
